Organism: Homo sapiens
Source: ChEA3 tissue library, brain
Content: genes co-expressed with the factor in samples of this tissue

Co-expressed genes (300):
RP4-687K1.2 RBM17P3 RP11-3K24.1 CCDC175 OR13C1P AC130464.1 RPS14 SNX22 RP11-507D14.4 HINT1 RPLP1 TPT1 RP1-20N2.7 TBCA RBX1 AC007312.3 RP11-382J24.2 UQCR11 RRP15 CENPF CISD2 PRDX4 EIF5AL1 MARVELD2 LLNLF-191C12.1
RP11-350G8.4 RP11-583F24.7 RPS20 MEIS3P2 RPL35A SRP14 GTF2A2 CCDC73 RPL12P38 OR3D1P ZNF626 OST4 MICE TPBG RPSAP48 GDPGP1 RP11-466J24.1 AF131215.1 SNRPG SUMO2 IFNA5 RP11-204E4.4 IGLJ1 RP11-248E9.4 UQCRQ
PGBD4P4 MTND5P41 NME2 CBX3P1 RP1-229K20.9 RPL12 RP11-113D6.9 OR6C64P RP13-395E19.4 HMHB1 ZNG1C IGLVI-42 RAC1P6 FKBP3 DASS-397D15.4 GS1-345D13.1 RPL14 LIPH DEFB126 IGLVVII-41-1 GNG5P1 RP1-229K20.8 RP11-616M22.10 SNRPGP7 AZU1P1
OR2A41P RP5-901A4.5 ZNF736P4Y KLF3P2 IGHV3OR16-9 RPS29P25 IGLVV-66 RP1-32I10.11 TRAJ61 KIR2DS3 TRAJ37 RP11-479G22.7 RP13-483F6.2 GU182343.7 DNAJC19P3 CTB-83J4.3 CRYGGP RARRES2P5 RP11-428G5.6 RP13-77O11.8 SSX15P IGHVIII-67-2 RP11-380N8.6 AC008746.10 RP11-557C9.3
TRAPPC2P7 RP5-964H19.4 RP13-324D24.1 AC000111.5 AC127391.3 RP13-34L8.8 RP11-567B20.1 RP3-354N19.1 RP11-31A23.1 B4GALNT2P1 TRIM60P15 IGHVIII-5-1 AC114755.2 RP11-468N14.3 AC005794.1 RP4-608O15.3 IGHD3-10 NANOGP3 RP11-790I12.4 GS1-388B5.8 RP11-275O4.4 RP11-344N17.2 IGHJ3P RP11-492L8.1 RP11-408E5.8
RP11-390C19.1 MTND4LP31 RP11-472F21.1 HPRT1P3 RP1-139G21.4 RP11-75A5.1 RP6-166C19.17 RP6-166C19.20 MTND2P3 RP11-453N3.7 RP11-726G23.3 CH17-212P11.6 ELOCP13 RP11-413N13.1 IGHVII-67-1 RPL34P29 RP11-443C10.3 TRAPPC2P5 IGHV1OR16-2 RP11-467N20.11 RP11-468N14.8 KRTAP23-1 AC087651.1 RP11-475F14.1 RP11-586K12.7
AC005042.1 AC006499.9 AC008622.1 AC010518.2 AC011380.1 AC012363.1 AC016734.1 AC022210.1 AC026449.1 AC055866.1 AC063956.1 AC063956.2 AC069499.1 AC073130.2 AC098784.1 AC104581.1 AC105009.1 AL135842.1 AL138751.1 AL158839.1 AL162426.1 AL356135.1 AP001888.1 CH17-184J24.5 CR759815.1
CR847794.1 CT476828.15 CT476828.7 CT476828.8 GU182339.12 GU182339.6 GU182343.5 GU182347.12 GU182352.6 GU182354.3 GU182354.5 GU182358.3 IGHD1-1 IGHD1-14 IGHD1-20 IGHD1-26 IGHD1-7 IGHD1OR15-1A IGHD1OR15-1B IGHD2-15 IGHD2-2 IGHD2-21 IGHD2-8 IGHD3-16 IGHD3-22
IGHD3-3 IGHD3-9 IGHD4-11 IGHD4-17 IGHD4-23 IGHD4-4 IGHD4OR15-4A IGHD4OR15-4B IGHD5-12 IGHD5-18 IGHD5-24 IGHD5-5 IGHD5OR15-5A IGHD5OR15-5B IGHD6-13 IGHD6-19 IGHD6-25 IGHD6-6 IGHD7-27 IGHVIII-22-2 MICG NMTRS-TGA3-1 RP1-66C13.2 RP11-145M9.2 RP11-157B13.10
RP11-324E6.8 RP11-467N20.8 RP4-655C5.7 RP6-166C19.18 RP6-166C19.23 TEX28P1 TEX28P2 TRBD1 TRDD1 TRDD2 TRDD3 USP9YP24 VN1R105P WI2-1043J20.1 XXBAC-BCX105G6.11 ZNF736P12Y GU182353.5 GU182355.5 GU182360.3 IGHJ1P CH17-184J24.3 CH17-184J24.4 CH17-220P3.1 CH17-220P3.2 CH17-220P3.3
OR8I4P IGHD2OR15-2A IGHD2OR15-2B AC007322.5 AC074033.1 IGLV3-30 WI2-88277B6.1 IGKV2-36 TRBJ2-1 ELOCP12 ELOCP6 AC018902.1 RP11-1437A8.2 AL049872.1 RP11-552E4.4 USP9YP12 RP5-1193P9.4 RP11-395E19.5 KRT18P53 MTND1P1 RP11-448N11.3 RP11-790L1.3 HSFY6P RP11-473E1.1 IGHVIII-26-1
TSPY18P TSPY19P RP11-651H2.1 RP11-313I2.8 CTD-3216D2.4 TSPY16P RP11-564H18.1 RP11-726G23.6 RP13-77O11.12 AC017019.1 CT47A6 REXO1L9P RP5-1021I20.7 AC126407.1 SEPTIN14P24 ELOCP35 RP11-434J24.3 TSPY21P LL22NC03-48A11.14 RPS29P13 AC078974.2 RP4-655L22.5 USP9YP16 IGHEP1 RP11-147B8.3

Transcription factor: CREM (cAMP responsive element modulator)
